Organism: Homo sapiens
Source: miEAA, miRTarBase mature

microRNAs (1):
hsa-miR-92a-3p

microRNA set: HS3ST3A1
